# TCF12

Organism: Homo sapiens
Source: Enrichr library BioPlex 2017
Set type: proteins that physically interact with the named protein or belong to its complex
Resource: http://bioplex.hms.harvard.edu/

Genes (10):
FERD3L HEXIM2 ID2 MESP2 MYF6 MYOG NEUROD1 NEUROG3 SGF29 TCF4
